# cellular response to Thyroglobulin triiodothyronine (GO:1904017)

Organism: Rattus norvegicus
Source: miEAA, GO Annotations indirect mature

microRNAs (3):
- rno-miR-206-3p
- rno-miR-1-3p
- rno-miR-320-3p
